# Typified by high penetrance

Organism: Homo sapiens
Source: Human Phenotype Ontology gene annotations

Description of conditions in which only an incomplete but relatively high proportion of individuals with a given genotype exhibit the disease regardless of age assuming a full lifespan of 80 years. There is no commonly accepted definition for incomplete, but high penetrance, but we suggest that this term be applied if at least 80 percent but less than 100 percent of individuals with the given genotype would manifest the disease with a full lifespan.

Genes with this phenotype in their diseases (1):
- SMAD6 (SMAD family member 6): aortic valve disease 2 (OMIM:614823)

Identifier: HP:4000158
Parent terms: is a Typified by incomplete penetrance
